developmental and epileptic encephalopathy 46
Rattus norvegicus, Alliance of Genome Resources disease annotations

A developmental and epileptic encephalopathy characterized by onset in the first months or years of life of intractable seizures, global developmental delay, failure to thrive, hypotonia, hyperreflexia, and variably impaired intellectual development that has material basis in heterozygous mutation in the GRIN2D gene on chromosome 19q13.

Identifier: DOID:0080456
Synonyms: DEE46; early infantile epileptic encephalopathy 46; EIEE46; GRIN2D-RELATED CONDITION
Parent terms: is a early infantile epileptic encephalopathy; is a autosomal dominant disease; is a developmental and epileptic encephalopathy
Evidence codes: IEA electronic annotation

Associated genes (1):
- Grin2d (glutamate ionotropic receptor NMDA type subunit 2D): implicated via orthology, IEA based on GRIN2D (Hsa), Grin2d (Mmu)
